Organism: Homo sapiens
Source: Orphanet rare diseases and associated genes

Associated genes (1):
- BRPF1 (bromodomain and PHD finger containing 1): disease-causing germline mutation(s), PMID:39837771 PMID:27939639 PMID:27939640

Disease: Ophthalmological abnormalities-facial dysmorphism-intellectual disability syndrome
A rare genetic syndrome characterized by developmental delay, intellectual disability, ophthalmological abnormalities and dysmorphic facial features such as ptosis and round face.
Identifier: ORPHA:698090
Parent terms: is a Multiple congenital anomalies/dysmorphic syndrome-intellectual disability; is a Genetic multiple congenital anomalies/dysmorphic syndrome-intellectual disability
